Organism: Bos taurus
Source: Gene Ontology annotations
Aspect: biological process
Evidence codes: IBA biological aspect of ancestor; IEA electronic annotation; ISS sequence or structural similarity

Genes annotated directly (6):
- FLCN (folliculin): involved in, ISS; IEA
- GPR82 (G protein-coupled receptor 82): involved in, IBA
- METRNL (meteorin like, glial cell differentiation regulator): involved in, IBA
- PM20D1 (peptidase M20 domain containing 1): involved in, IEA; ISS
- PPARGC1A (PPARG coactivator 1 alpha): involved in, ISS; IBA
- UCN3 (urocortin 3): involved in, ISS; IEA

Genes annotated directly: involved in, IEA (21):
- NR4A3 (nuclear receptor subfamily 4 group A member 3)
- RRP8 (ribosomal RNA processing 8)
- DLL1 (delta like canonical Notch ligand 1)
- SIRT1 (sirtuin 1)
- PPARD (peroxisome proliferator activated receptor delta)
- MTERF4 (mitochondrial transcription termination factor 4)
- ALK (ALK receptor tyrosine kinase)
- IRX3 (iroquois homeobox 3)
- TSKU (tsukushi, small leucine rich proteoglycan)
- SUV39H1 (SUV39H1 histone lysine methyltransferase)
- SUCNR1 (succinate receptor 1)
- MRAP2 (melanocortin 2 receptor accessory protein 2)
- GDF15 (growth differentiation factor 15)
- EIF4G1 (eukaryotic translation initiation factor 4 gamma 1)
- MCHR1 (melanin concentrating hormone receptor 1)
- CEBPA (CCAAT enhancer binding protein alpha)
- LEPR (leptin receptor)
- ENHO
- LEP (leptin)
- AMPD2 (adenosine monophosphate deaminase 2)
- CCDC198 (coiled-coil domain containing 198)

Genes annotated directly: involved in, ISS (5):
ALDH7A1, CD36, GPBAR1, OMA1, STAT3

Further genes annotated to more specific terms (8):
A0AAA9TJD5, APPL2, CNTN2, GFRAL, SCT, SORL1, UCP1, WNK4

GO term: energy homeostasis
Any process involved in the balance between food intake (energy input) and energy expenditure.
Identifier: GO:0097009
Parent terms: is a multicellular organismal-level homeostasis
Child terms with annotated genes: response to dietary excess (10)
